# SCRT1 (scratch family transcriptional repressor 1) (part 2 of 3)

Organism: Homo sapiens
Source: GTRD 20.06
Method: at least one ChIP-seq meta-cluster of the factor in the promoter, -1000 to +100 bp from the transcription start site

Bound genes, continued:
ENSG00000241621 ENSG00000241985 ENSG00000242531 ENSG00000242573 ENSG00000242598 ENSG00000242660 ENSG00000242687 ENSG00000242814 ENSG00000242943 ENSG00000243116 ENSG00000243225 ENSG00000243368 ENSG00000243479 ENSG00000243538 ENSG00000243620 ENSG00000244158 ENSG00000244211 ENSG00000244490 ENSG00000244560 ENSG00000244619 ENSG00000244627 ENSG00000244649 ENSG00000245059 ENSG00000245526 ENSG00000245552
ENSG00000245694 ENSG00000245750 ENSG00000246095 ENSG00000246323 ENSG00000247735 ENSG00000248121 ENSG00000248347 ENSG00000248693 ENSG00000248702 ENSG00000248807 ENSG00000248846 ENSG00000248903 ENSG00000248916 ENSG00000248928 ENSG00000249071 ENSG00000249085 ENSG00000249141 ENSG00000249284 ENSG00000249286 ENSG00000249307 ENSG00000249333 ENSG00000249514 ENSG00000249515 ENSG00000249539 ENSG00000249572
ENSG00000249650 ENSG00000249743 ENSG00000249973 ENSG00000249996 ENSG00000250156 ENSG00000250174 ENSG00000250325 ENSG00000250330 ENSG00000250343 ENSG00000250398 ENSG00000250522 ENSG00000250568 ENSG00000250620 ENSG00000250622 ENSG00000250711 ENSG00000250727 ENSG00000250770 ENSG00000250853 ENSG00000250900 ENSG00000251079 ENSG00000251131 ENSG00000251151 ENSG00000251187 ENSG00000251209 ENSG00000251298
ENSG00000251322 ENSG00000251368 ENSG00000251445 ENSG00000251450 ENSG00000251583 ENSG00000251680 ENSG00000252296 ENSG00000252690 ENSG00000252868 ENSG00000253067 ENSG00000253172 ENSG00000253217 ENSG00000253227 ENSG00000253320 ENSG00000253338 ENSG00000253348 ENSG00000253477 ENSG00000253480 ENSG00000253549 ENSG00000253553 ENSG00000253603 ENSG00000253623 ENSG00000253654 ENSG00000253670 ENSG00000253677
ENSG00000253695 ENSG00000253720 ENSG00000253817 ENSG00000253820 ENSG00000253852 ENSG00000253937 ENSG00000254013 ENSG00000254042 ENSG00000254066 ENSG00000254127 ENSG00000254272 ENSG00000254328 ENSG00000254332 ENSG00000254483 ENSG00000254536 ENSG00000254553 ENSG00000254562 ENSG00000254929 ENSG00000254966 ENSG00000255033 ENSG00000255050 ENSG00000255104 ENSG00000255139 ENSG00000255169 ENSG00000255182
ENSG00000255234 ENSG00000255300 ENSG00000255309 ENSG00000255339 ENSG00000255401 ENSG00000255725 ENSG00000255749 ENSG00000255790 ENSG00000255966 ENSG00000256007 ENSG00000256028 ENSG00000256098 ENSG00000256171 ENSG00000256211 ENSG00000256343 ENSG00000256361 ENSG00000256377 ENSG00000256861 ENSG00000257094 ENSG00000257155 ENSG00000257302 ENSG00000257319 ENSG00000257327 ENSG00000257390 ENSG00000257402
ENSG00000257433 ENSG00000257444 ENSG00000257488 ENSG00000257767 ENSG00000257800 ENSG00000257808 ENSG00000257921 ENSG00000258036 ENSG00000258101 ENSG00000258104 ENSG00000258128 ENSG00000258230 ENSG00000258511 ENSG00000258570 ENSG00000258595 ENSG00000258611 ENSG00000258653 ENSG00000258665 ENSG00000258675 ENSG00000258748 ENSG00000258809 ENSG00000258856 ENSG00000258881 ENSG00000258957 ENSG00000258973
ENSG00000258999 ENSG00000259066 ENSG00000259084 ENSG00000259115 ENSG00000259192 ENSG00000259354 ENSG00000259389 ENSG00000259404 ENSG00000259413 ENSG00000259441 ENSG00000259467 ENSG00000259498 ENSG00000259522 ENSG00000259529 ENSG00000259544 ENSG00000259572 ENSG00000259581 ENSG00000259595 ENSG00000259609 ENSG00000259641 ENSG00000259655 ENSG00000259685 ENSG00000259753 ENSG00000259867 ENSG00000259925
ENSG00000259943 ENSG00000260018 ENSG00000260272 ENSG00000260338 ENSG00000260469 ENSG00000260472 ENSG00000260493 ENSG00000260657 ENSG00000260776 ENSG00000260778 ENSG00000260782 ENSG00000260905 ENSG00000260924 ENSG00000260927 ENSG00000260971 ENSG00000261147 ENSG00000261239 ENSG00000261303 ENSG00000261574 ENSG00000261606 ENSG00000261635 ENSG00000261759 ENSG00000261884 ENSG00000262560 ENSG00000262583
ENSG00000262623 ENSG00000263020 ENSG00000263450 ENSG00000263648 ENSG00000263682 ENSG00000263963 ENSG00000264148 ENSG00000264174 ENSG00000264300 ENSG00000264488 ENSG00000264630 ENSG00000264801 ENSG00000264860 ENSG00000264874 ENSG00000264907 ENSG00000264920 ENSG00000265451 ENSG00000265469 ENSG00000265614 ENSG00000266009 ENSG00000266101 ENSG00000266149 ENSG00000266227 ENSG00000266575 ENSG00000266865
ENSG00000266904 ENSG00000266954 ENSG00000266995 ENSG00000267001 ENSG00000267110 ENSG00000267113 ENSG00000267165 ENSG00000267168 ENSG00000267184 ENSG00000267191 ENSG00000267199 ENSG00000267261 ENSG00000267314 ENSG00000267318 ENSG00000267334 ENSG00000267348 ENSG00000267360 ENSG00000267395 ENSG00000267426 ENSG00000267552 ENSG00000267591 ENSG00000267628 ENSG00000267658 ENSG00000267725 ENSG00000267740
ENSG00000267760 ENSG00000267767 ENSG00000267779 ENSG00000267986 ENSG00000268088 ENSG00000268153 ENSG00000268222 ENSG00000268266 ENSG00000268278 ENSG00000268510 ENSG00000268784 ENSG00000268889 ENSG00000269037 ENSG00000269139 ENSG00000269188 ENSG00000269388 ENSG00000269546 ENSG00000269588 ENSG00000269749 ENSG00000269945 ENSG00000269966 ENSG00000270024 ENSG00000270111 ENSG00000270149 ENSG00000270177
ENSG00000270316 ENSG00000270393 ENSG00000270419 ENSG00000270504 ENSG00000270506 ENSG00000270604 ENSG00000270679 ENSG00000270706 ENSG00000270759 ENSG00000270802 ENSG00000270811 ENSG00000270852 ENSG00000270866 ENSG00000270874 ENSG00000270890 ENSG00000270893 ENSG00000270896 ENSG00000270917 ENSG00000271086 ENSG00000271088 ENSG00000271100 ENSG00000271119 ENSG00000271343 ENSG00000271565 ENSG00000271576
ENSG00000271587 ENSG00000271616 ENSG00000271714 ENSG00000271784 ENSG00000271857 ENSG00000271880 ENSG00000271918 ENSG00000271949 ENSG00000272160 ENSG00000272205 ENSG00000272305 ENSG00000272319 ENSG00000272346 ENSG00000272384 ENSG00000272459 ENSG00000272524 ENSG00000272734 ENSG00000272752 ENSG00000272762 ENSG00000272772 ENSG00000272869 ENSG00000272888 ENSG00000272933 ENSG00000273049 ENSG00000273265
ENSG00000273297 ENSG00000273407 ENSG00000273570 ENSG00000273654 ENSG00000273961 ENSG00000274346 ENSG00000274396 ENSG00000274420 ENSG00000274430 ENSG00000274541 ENSG00000274569 ENSG00000274601 ENSG00000274836 ENSG00000274864 ENSG00000274922 ENSG00000274934 ENSG00000275017 ENSG00000275038 ENSG00000275294 ENSG00000275406 ENSG00000275437 ENSG00000275675 ENSG00000275948 ENSG00000275971 ENSG00000275981
ENSG00000276105 ENSG00000276229 ENSG00000276309 ENSG00000276362 ENSG00000276385 ENSG00000276426 ENSG00000276496 ENSG00000276784 ENSG00000276828 ENSG00000276892 ENSG00000276972 ENSG00000277081 ENSG00000277108 ENSG00000277192 ENSG00000277577 ENSG00000277694 ENSG00000277715 ENSG00000277718 ENSG00000277809 ENSG00000278026 ENSG00000278039 ENSG00000278180 ENSG00000278193 ENSG00000278334 ENSG00000278513
ENSG00000278694 ENSG00000278736 ENSG00000278862 ENSG00000278879 ENSG00000278948 ENSG00000278957 ENSG00000278959 ENSG00000278963 ENSG00000278997 ENSG00000279040 ENSG00000279048 ENSG00000279071 ENSG00000279075 ENSG00000279082 ENSG00000279127 ENSG00000279136 ENSG00000279140 ENSG00000279283 ENSG00000279294 ENSG00000279320 ENSG00000279334 ENSG00000279336 ENSG00000279339 ENSG00000279354 ENSG00000279393
ENSG00000279441 ENSG00000279469 ENSG00000279505 ENSG00000279520 ENSG00000279530 ENSG00000279599 ENSG00000279604 ENSG00000279640 ENSG00000279672 ENSG00000279681 ENSG00000279744 ENSG00000279753 ENSG00000279798 ENSG00000279821 ENSG00000279840 ENSG00000279850 ENSG00000279852 ENSG00000279901 ENSG00000279957 ENSG00000279982 ENSG00000280002 ENSG00000280092 ENSG00000280110 ENSG00000280115 ENSG00000280120
ENSG00000280137 ENSG00000280154 ENSG00000280161 ENSG00000280187 ENSG00000280194 ENSG00000280205 ENSG00000280214 ENSG00000280220 ENSG00000280222 ENSG00000280242 ENSG00000280265 ENSG00000280294 ENSG00000280299 ENSG00000280300 ENSG00000280319 ENSG00000280349 ENSG00000280351 ENSG00000280359 ENSG00000280400 ENSG00000280406 ENSG00000280419 ENSG00000280440 ENSG00000280530 ENSG00000280571 ENSG00000280575
ENSG00000280683 ENSG00000280968 ENSG00000281325 ENSG00000281344 ENSG00000281781 ENSG00000281873 ENSG00000282527 ENSG00000282774 ENSG00000282827 ENSG00000282980 ENSG00000283084 ENSG00000283219 ENSG00000283234 ENSG00000283408 ENSG00000283515 ENSG00000283619 ENTPD1 ENTPD2 ENTPD7 ENTREP2 EOLA1-DT EP300 EP400P1 EPB41L1 EPC1
EPC2 EPCAM EPCIP-AS1 EPDR1 EPG5 EPHA1 EPHX3 EPM2AIP1 EPOR EPRS1 EPS15L1 EPS8 EPS8L2 ERBB2 ERBB3 ERBB4 ERC2 ERCC1 ERCC2 ERCC4 ERCC5 ERCC8 ERF ERFE ERGIC1
ERICH1 ERICH5 ERLIN1 ERMAP ERN2 ERP29 ERVFRD-1 ERVK3-1 ESAM ESAM-AS1 ESD ESM1 ESPL1 ESPN ESR1 ESRP1 ESRP2 ESYT1 ETF1 ETFA ETFDH ETFRF1 ETHE1 ETNK2 ETV4
ETV5 ETV7 EVA1C EVC2 EVI5 EVL EXD2 EXOC3L4 EXOC4 EXOC5 EXOSC1 EXOSC10 EXOSC3 EXOSC6 EXOSC7 EXT2 EXTL1 EXTL2 EXTL3 EXTL3-AS1 EYA2 EYA3 F11R F2RL1 F7
FAAH FAAH2 FAAP100 FAAP24 FABP6 FADD FADS1 FADS2 FADS3 FAF1 FAF2 FAH FAM107A FAM107B FAM110C FAM111A FAM111A-DT FAM120A FAM131C FAM133A FAM133B FAM135A FAM149A FAM162A FAM162B
FAM167A-AS1 FAM169A FAM169BP FAM174B FAM177B FAM180A FAM181A-AS1 FAM193B FAM199X FAM204A FAM20A FAM222A-AS1 FAM222B FAM227B FAM230A FAM50A FANCA FANCD2OS FANCG FANCL FANK1 FANK1-AS1 FAR2 FARP1 FARS2
FARSA-AS1 FAS FASLG FASTK FASTKD4 FAT3 FAXC FBH1 FBL FBLIM1 FBN2 FBXL12 FBXL13 FBXL14 FBXL18 FBXL20 FBXL22 FBXL7 FBXL8 FBXO15 FBXO16 FBXO21 FBXO24 FBXO25 FBXO28
FBXO31 FBXO38 FBXO42 FBXO46 FBXO5 FBXW10B FBXW11 FBXW2 FBXW8 FCGR2A FCGRT FCHO1 FCHO2 FCHSD2 FCN2 FCRL5 FCSK FDFT1 FDPS FEM1B FERMT2 FERMT3 FERRY3 FEZF1 FEZF1-AS1
FGD4 FGD5 FGD5P1 FGD6 FGF1 FGF12-AS2 FGF13 FGF13-AS1 FGF14-AS2 FGF17 FGF20 FGF7 FGF9 FGFR1 FGFR3 FGFR4 FGL1 FHAD1 FHIP2B FHL1 FHL1P1 FIBCD1 FIG4 FIRRM FKBP1A
FKRP FKTN FLAD1 FLII FLNA FLNC FLT3 FLYWCH1-AS1 FLYWCH2 FMN1 FMNL1 FMO1 FMO5 FMO7P FMOD FN3KRP FNBP4 FNDC1 FNDC3B FNTB FOXA1 FOXD1 FOXJ1 FOXJ2 FOXJ3
FOXO1 FOXO3 FOXO4 FOXP1 FOXP2 FOXP4 FPGS FPR2 FRA10AC1 FRAS1 FREM2 FRMD3 FRMD4B FRMD6 FRMD6-AS1 FRMPD3 FRYL FSAF1 FSCN1 FSD2 FSTL1 FSTL4 FTCD FTO FUBP1
FUCA1 FUNDC2 FUS FUT3 FUT6 FUT8 FUZ FXNP2 FXR1 FXYD3 FXYD4 FXYD6 FXYD6-FXYD2 FYCO1 FYN FZD3 FZD6 G2E3 G3BP1 GAB3 GABRB3 GABRE GABRP GAD1 GAD2
GAL3ST3 GALC GALE GALK2 GALNT14 GALNT15 GALNT2 GALNT8 GALP GALR1 GALR3 GAPDH GAPDHP53 GAPVD1 GARIN2 GARIN4 GARIN5A GARNL3 GARRE1 GAS7 GATAD2A GATM GAU1 GBA1 GBA1LP
GBP3 GCA GCC2 GCDH GCG GCH1 GCK GCN1 GCNT1 GCNT4 GCNT7 GDI1 GDPD3 GDPD4 GDPD5 GEM GEMIN7 GET1 GET4 GFI1B GFM2 GFOD1 GFOD2 GFY GGA1
GGA2 GGA3 GGCT GGCTP1 GGN GGT1 GGT6 GGT7 GGTLC3 GIMAP5 GIN1 GINS3 GIPC2 GIT1 GJA5 GJB4 GJB5 GJB6 GJC1 GJD4 GLB1L3 GLG1 GLI3 GLIPR1L1 GLIPR1L2
GLOD5 GLRX GLRX2 GLRX5 GLS2 GLTP GLUD1P2 GLUD1P3 GLUL GLYATL3 GLYR1 GMCL1 GMDS GMEB2 GMFB GMNC GMPR2 GNA11 GNA13 GNAI2 GNAL GNAS GNAT1 GNAT2 GNB2
GNB4 GNG10 GNG3 GNG4 GNG8 GNL1 GNPNAT1 GNPTG GNS GOLGA1 GOLGA2 GOLGA2P5 GOLGA3 GOLGA5 GOLGA6L9 GOLGA7B GOLGA7B-DT GOLM2 GOLPH3L GON4L GON7 GORAB GORAB-AS1 GORASP1 GPANK1
GPAT4 GPATCH4 GPATCH8 GPBP1L1 GPC1 GPC2 GPC5-AS1 GPC6 GPD1 GPD1L GPD2 GPER1 GPHN GPI GPLD1 GPM6B GPN1 GPNMB GPR107 GPR156 GPR161 GPR17 GPR176 GPR176-DT GPR180
GPR183 GPR199P GPR27 GPR33 GPR45 GPR6 GPRC5A GPRC5C GPRIN2 GPS1 GPS2 GPT2 GPX4 GPX7 GPX8 GRAMD1A GRAMD1C GRAMD2B GRAMD4 GRB10 GRB2 GRB7 GREB1 GREB1L GREP1
GRHL3 GRIA2 GRIN3B GRK3-AS1 GRM4 GRM7 GRM8 GSDMB GSE1 GSK3A GSPT1 GSTCD GSTM2 GSTM4 GSTM5 GSTO1 GSTP1 GSX1 GTF2H3 GTF3A GTF3C1 GTF3C3 GTPBP1 GTPBP2 GTPBP3
GUCD1 GUCY1A1 GUF1 GUK1 GULP1 GUSBP11 GXYLT1 GYG1 GYS1 GZMM H1-10 H1-4 H2AZ2 H2AZ2-DT H2BC12 H2BC21 H2BC26 H2BC5 H3C9P H3P41 H3P9 HACD1 HACD2 HACE1 HACL2
HADH HAMP HAP1 HAPLN1 HAS2-AS1 HAUS4 HAUS5 HAUS6 HAUS7 HAUS8 HAVCR2 HAX1 HBAP1 HBS1L HCFC1-AS1 HCG11 HCG18 HCN3 HDAC2 HDAC6 HDAC9 HDGF HDIP1 HDLBP HEATR1
HEATR5A HEATR5A-DT HEBP2 HECTD2 HECTD4 HECW1-IT1 HECW2 HELB HELLS HEMK1 HEPACAM2 HERC3 HERC4 HERC5 HERPUD2 HERPUD2-AS1 HES5 HES6 HEXB HEXD HEXIM1 HFE HFM1 HGD HGH1
HGS HHEX HIBCH HID1 HIF1AN HIGD1A HIGD1C HIKESHI HILPDA HINT2 HIRA HIVEP3 HK1 HK2-DT HLA-DMA HLA-DMB HLA-DQB1 HLCS HLF HLX HLX-AS1 HM13 HMBOX1 HMBS HMG20B
HMGA2 HMGB1 HMGB1P13 HMGCLL1 HMGCS1 HMGN1P6 HMGN2 HMGXB3 HNF1B HNF4A-AS1 HNRNPA3 HNRNPA3P16 HNRNPH3 HNRNPL HNRNPM HNRNPR HNRNPUL1 HOMER1 HOMER2 HOOK1 HOTAIRM1 HOXA11 HOXA11-AS HOXA5 HOXA6
HOXA9 HOXB-AS3 HOXB3 HOXB6 HOXC10 HOXC4 HOXC6 HOXD11 HOXD13 HP1BP3 HPCAL1 HPN HPRT1 HRCT1 HRK HS3ST3A1 HS3ST5 HS6ST3 HSD11B1L HSD11B2 HSD17B14 HSD17B4 HSD52 HSDL1 HSDL2
HSF2BP HSP90B1 HSPA12A HSPA4L HSPA9 HSPB2 HSPB7 HSPBAP1P1 HSPBP1 HSPG2 HTR3A HTR3B HTR7P1 HTRA2 HYCC2 HYI IARS2 ICA1 ICA1L ICE2 IDNK IER5 IER5L IFI27 IFI27L1
IFI6 IFITM1 IFNAR1 IFNB1 IFNL1 IFNW1 IFT140 IFT25 IFT38 IFT70A IFT80 IFTAP IGDCC4 IGF2BP2-AS1 IGF2BP3 IGF2R IGFBP2 IGFBP5 IGFLR1 IGHD IGHD7-27 IGHJ1P IGHV1-46 IGHV2-5 IGHV3-79
IGHV7-27 IGHV7-34-1 IGHV7-4-1 IGHV7-56 IGHV7-81 IGHVIII-76-1 IGLV1-44 IGLV3-21 IGLV5-45 IGLV6-57 IGSF11 IGSF21 IHO1 IKZF1 IL10RA IL10RB IL12RB2 IL15RA IL17RD IL17REL IL18 IL1R1-AS1 IL1R2 IL23A IL2RB
IL33 IL36R IL38 IL4 IL4I1 IL5 IL6R-AS1 IL9RP2 ILDR1 ILF3 ILK ILKAP IMMP1L IMMT IMPACT INAVA ING5 INHBE INKA2 INO80 INO80B INO80D INO80E INPP4B INPP5B
INPP5J INPP5K INPPL1 INSIG1 INSIG1-DT INSL6 INSYN1 INSYN2A INSYN2B INTS1 INTS11 INTS12 INTS13 INTS14 INTS15 INTS2 INTS4 INTS5 INTS6 INTS6L INTS9 INTU INVS IPMK IPO4
IPO5 IPO8 IQANK1 IQCE IQCH IQCN IQGAP1 IQGAP2 IQSEC1 IQSEC2 IQUB IRAG2 IRAK1 IREB2 IRF1 IRF2BPL IRF7 IRF9 IRGQ IRX5 ISG20 ISL1 ISL2 ISLR2 ISOC1
ISOC2 IST1 ITCH ITFG1 ITGA11 ITGA3 ITGA8 ITGAL ITGB2 ITGB3 ITGB3BP ITGB8 ITIH5 ITK ITLN1 ITPKB-IT1 ITPR1-DT ITPR2 ITPRID1 ITSN1 ITSN2 IWS1 IYD IZUMO1 JADE2
JAG1 JAK1 JAKMIP1-DT JARID2 JARID2-AS1 JAZF1 JCHAIN JMJD1C JMJD4 JMJD6 JMJD8 JMY JOSD1 JOSD2 JPH3 JPH4 JPT1 JPX JSRP1 JTB JTB-DT JUP KALRN KANSL1 KANSL2
KANSL3 KANTR KAT2A KAT8 KATNBL1 KATNIP KBTBD11 KBTBD11-AS1 KBTBD3 KBTBD4 KCNA2 KCNA4 KCNAB1 KCNAB2 KCNB1 KCNC3 KCNC4 KCNC4-DT KCND2 KCNF1 KCNH3 KCNJ15 KCNJ2 KCNJ2-AS1 KCNJ4
KCNJ5-AS1 KCNK1 KCNK13 KCNMA1 KCNMA1-AS1 KCNN2 KCNN3 KCNQ2 KCNQ4 KCNQ5 KCNRG KCNS3 KCNV1 KCP KCTD1 KCTD13 KCTD15 KCTD16 KCTD5 KDF1 KDM1A KDM2A KDM2B KDM3A KDM3B
KDM4A KDM4B KDM4C KDM5A KDM5C KDM6B KDSR KDSR-DT KHDRBS1 KIAA0319L KIAA0513 KIAA0586 KIAA0753 KIAA0930 KIAA1217 KIAA1549 KIAA1958 KIDINS220 KIF13A KIF13B KIF17 KIF18B KIF1A KIF21B KIF26A
KIF3B KIF5C KIF6 KIFC2 KITLG KLC1 KLHDC2 KLHDC4 KLHDC9 KLHL11 KLHL12 KLHL17 KLHL21 KLHL22 KLHL25 KLHL27 KLHL28 KLHL3 KLHL32 KLHL33 KLHL7 KLK1 KLK12 KLK2 KLK5
KLK8 KLLN KLRC1 KLRK1 KMT2A KMT2D KMT2E KMT5A KMT5C KNTC1 KPNA3 KPNB1 KREMEN1 KREMEN2 KRI1 KRR1 KRT10 KRT13 KRT18 KRT20 KRT31 KRT40 KRT42P KRT5 KRT8
KRT80 KRT81 KRT85 KRT8P43 KRTAP1-4 KRTAP12-1 KRTAP13-3 KRTAP20-2 KRTAP4-3 KRTAP4-7 KRTAP4-8 KRTAP5-14P KRTAP6-1 KRTAP9-1 KRTAP9-4 KRTDAP KSR1 KSR2 KTN1 L1CAM L3MBTL1 LACTB2 LAMA3 LAMA5 LAMB2
LAMB3 LAMTOR3 LAMTOR5-AS1 LANCL2 LARGE2 LARP4 LARP4B LARP7 LARS1 LAT2 LBH LBHD1 LCE1F LCIIAR LCK LCN10 LCN12 LCN15 LCN2 LCOR LDAH LDHB LDHBP1 LDLRAD3 LDLRAP1
LEF1 LEFTY2 LEMD1-AS1 LEMD2 LEMD3 LENEP LERFS LETM2 LGALS13 LGALS3 LGALS3BP LGALS8 LGI1 LGI4 LHX4 LHX9 LIG1 LIG4 LIMA1 LIMCH1 LIME1 LIN37 LIN7B LINC00189 LINC00240
LINC00254 LINC00354 LINC00467 LINC00473 LINC00486 LINC00492 LINC00515 LINC00578 LINC00613 LINC00635 LINC00665 LINC00676 LINC00706 LINC00707 LINC00869 LINC00870 LINC00886 LINC00896 LINC00906 LINC00910 LINC00933 LINC00957 LINC00974 LINC01093 LINC01109
LINC01126 LINC01132 LINC01140 LINC01152 LINC01192 LINC01216 LINC01227 LINC01270 LINC01275 LINC01353 LINC01376 LINC01409 LINC01411 LINC01435 LINC01470 LINC01490 LINC01497 LINC01511 LINC01514 LINC01518 LINC01535 LINC01547 LINC01549 LINC01562 LINC01586
LINC01671 LINC01682 LINC01690 LINC01704 LINC01707 LINC01761 LINC01762 LINC01778 LINC01805 LINC01833 LINC01843 LINC01844 LINC01849 LINC01852 LINC01950 LINC01963 LINC01972 LINC01993 LINC02015 LINC02029 LINC02043 LINC02052 LINC02098 LINC02172 LINC02210
LINC02218 LINC02219 LINC02226 LINC02273 LINC02275 LINC02290 LINC02352 LINC02410 LINC02421 LINC02453 LINC02458 LINC02482 LINC02496 LINC02541 LINC02579 LINC02582 LINC02593 LINC02622 LINC02659 LINC02706 LINC02719 LINC02724 LINC02733 LINC02739 LINC02746
LINC02762 LINC02815 LINC02817 LINC02826 LINC02863 LINC02868 LINC02955 LINC02985 LINC03007 LINC03013 LINC03016 LINC03046 LINC03052 LINC03057 LINGO1 LIPE LIPG LITAF LLGL2 LLPH-DT LMBR1L LMF1 LMF2 LMNA LMNTD1
LMO3 LMO7 LMOD1 LMX1A LMX1B LMX1B-DT LNC-LBCS LNCATV LNCTAM34A LNP1 LNPEP LNX1 LNX2 LOC100128655 LOC100128770 LOC100129734 LOC100130548 LOC100271832 LOC100420186 LOC100420514 LOC100420569 LOC100421028 LOC100421100 LOC100422399 LOC100505782
LOC100507053 LOC100507250 LOC100507562 LOC100533679 LOC100533787 LOC100652758 LOC101060199 LOC101927018 LOC101927434 LOC101927896 LOC101928924 LOC101929106 LOC101929657 LOC102723413 LOC102723838 LOC102723878 LOC102724220 LOC102724710 LOC105369728 LOC105370489 LOC105370532 LOC105370777 LOC105371335 LOC105371762 LOC105372165
LOC105372725 LOC105374971 LOC105375168 LOC105375484 LOC105375814 LOC105377489 LOC105377730 LOC107985020 LOC107985792 LOC119746555 LOC122526780 LOC124900175 LOC124900217 LOC124900230 LOC124900246 LOC124900259 LOC124900316 LOC124900325 LOC124900333 LOC124900347 LOC124900382 LOC124900394 LOC124900472 LOC124900476 LOC124900520
LOC124900890 LOC124902076 LOC124902280 LOC124902623 LOC124902860 LOC124903372 LOC124903629 LOC124904242 LOC124904769 LOC124904795 LOC124904890 LOC124905134 LOC124905290 LOC124906195 LOC127814295 LOC284788 LOC284798 LOC285638 LOC388282 LOC391713 LOC391768 LOC402229 LOC613206 LOC642361 LONRF1
LONRF2 LONRF3 LOX LOXL1 LOXL1-AS1 LPAR3 LPCAT2BP LPIN3 LRBA LRCH4 LRIG1 LRMDA LRP2 LRP3 LRP4-AS1 LRP5 LRP5L LRRC1 LRRC14 LRRC17 LRRC18 LRRC23 LRRC26 LRRC27 LRRC37A5P
LRRC40 LRRC41 LRRC45 LRRC47 LRRC49 LRRC61 LRRC74B LRRC75A LRRC8C LRRC8C-DT LRRCC1 LRRD1 LRRN3 LRRTM2 LRRTM3 LRSAM1 LRWD1 LSG1 LSM14A LSR LTB4R LTBP3 LTBP4 LTC4S LTO1
LUCAT1 LURAP1L LUZP1 LUZP6 LXN LY86 LYL1 LYPD5 LYSET LYSMD2 LYSMD4 LYST LYZL4 LZIC LZTS2 M6PR MAB21L3 MACF1 MACROH2A1 MAD1L1 MADCAM1 MAG MAGEA11 MAGED2 MAGI1
MAGI1-IT1 MAGI2 MAGI3 MAGIX MAIP1 MAL2 MALAT1 MAML1 MAML3 MAMSTR MAN1A1 MAN1C1 MAN2A1 MAN2B1 MAN2C1 MANEA MANEA-DT MANF MAP1LC3B MAP1LC3B2 MAP1S MAP2K1 MAP2K2 MAP2K3 MAP2K5
MAP2K6 MAP3K12 MAP3K21 MAP3K4 MAP3K6 MAP3K7 MAP3K7CL MAP4 MAP4K1 MAP4K1-AS1 MAP4K2 MAP4K4 MAP7-AS1 MAP7D1 MAP7D3 MAPK4 MAPK6 MAPKAP1 MAPRE2 MAPRE3 MARCHF10 MARCHF3 MARCHF5 MARCHF6 MARCHF9
MARF1 MARK4 MARS1 MARVELD2 MARVELD3 MASP1 MAST1 MAST2 MAST4 MASTL MAT2A MATCAP2 MATN1 MAU2 MAX MB MB21D2 MBD1 MBD2 MBD3L1 MBD5 MBD6 MBL1P MBNL1 MBOAT2
MBOAT7 MBTPS1 MBTPS2 MC5R MCAM MCAT MCC MCCC1 MCF2L MCF2L2 MCF2L2P1 MCM3AP MCM4 MCM6 MCM7 MCM8 MCM8-AS1 MCM9 MCMBP MCOLN3 MCTP1 MCUB MCUR1 MDC1 MDFIC
MDGA1 MDH1 MDH2 MDM2 MECR MED10 MED12L MED14 MED15 MED15P5 MED16 MED18 MED20 MED21 MED23 MED25 MED26 MED29 MED4 MED6 MED7 MEF2C MEF2D MEG3 MEGF11
MEGF6 MEIKIN MEIOB MEIS1 MEIS2 MEIS3 MEP1B MEPCE MESP1 METAP1 Metazoa_SRP METRNL METTL1 METTL14 METTL14-DT METTL15 METTL16 METTL18 METTL22 METTL23 METTL25 METTL27 METTL2A METTL3 METTL5
METTL9 MFAP3 MFN2 MFSD1 MFSD11 MFSD12 MGAM MGAT1 MGAT4B MGAT5 MGC16275 MGRN1 MGST1 MHENCR MIA2 MIA3 MIB2 MICA MICAL1 MICAL2 MICAL3 MICALL1 MICU2 MIDEAS MIEF2
MIER1 MIF MIF4GD MIF4GD-DT MINPP1 MIR107 MIR1258 MIR1269A MIR1273C MIR1284 MIR1468 MIR148A MIR1537 MIR1538 MIR17HG MIR1827 MIR202HG MIR205HG MIR2113HG MIR22HG MIR30A MIR3127 MIR3132 MIR3133 MIR3139
MIR3143 MIR3154 MIR3164 MIR3166 MIR3180-5 MIR3185 MIR34AHG MIR361 MIR3621 MIR3671 MIR3678 MIR374B MIR3934 MIR3936HG MIR421 MIR4261 MIR4288 MIR429 MIR4308 MIR4324 MIR4429 MIR4466 MIR4470 MIR4481 MIR449C
MIR4505 MIR4512 MIR4524B MIR4530 MIR4664 MIR4669 MIR4681 MIR4696 MIR4697HG MIR4713 MIR4726 MIR4731 MIR4734 MIR5008 MIR5188 MIR519A1 MIR552 MIR558 MIR5580 MIR5588 MIR5681A MIR5681B MIR5683 MIR5687 MIR5690
MIR5692C2 MIR5707 MIR590 MIR595 MIR605 MIR6124 MIR6126 MIR638 MIR642A MIR662 MIR6718 MIR6719 MIR6726 MIR6728 MIR6750 MIR6752 MIR6767 MIR6772 MIR6775 MIR6781 MIR6786 MIR6807 MIR6830 MIR6858 MIR6867
MIR7159 MIR7161 MIR802 MIR8059 MIR8089 MIR888 MIR890 MIR9-3HG MIR99AHG MIS18A MITD1 MITF MIX23 MKLN1 MKNK1 MKNK2 MKRN2 MKRN2OS MKS1 MLF2 MLH3 MLLT3 MLPH MLX MLXIPL
MMP15 MMP24OS MMRN2 MMS19 MN1 MNAT1 MNT MNX1 MOAP1 MOB2 MOK MON1A MON2 MORC2 MORC2-AS1 MORC4 MOSPD3 MOV10L1 MPC1 MPC2 MPHOSPH9 MPLKIP MPP3 MPP7 MPPE1
MPST MPV17L2P1 MRC2 MRE11 MRFAP1L2 MRM2 MRNIP MROH6 MRPL13 MRPL16 MRPL19 MRPL20 MRPL20-AS1 MRPL30 MRPL32 MRPL33 MRPL34 MRPL39 MRPL40 MRPL44 MRPL53 MRPL57P1 MRPS11 MRPS23 MRPS26
MRPS30 MRPS30-DT MRPS31P5 MRPS33 MRPS34 MRPS7 MRRF MRS2 MRTFA MRTFB MS4A13 MS4A7 MSANTD3 MSH5 MSH5-SAPCD1 MSH6 MSL1 MST1 MSTO1 MSX1 MT1H MTA1 MTA3 MTAP MTATP6P29
